Organism: Homo sapiens
Source: Human Phenotype Ontology gene annotations

Genes with this phenotype in their diseases (2):
- BTNL2 (butyrophilin like 2): Sarcoidosis (ORPHA:797, occasional)
- HLA-DRB1 (major histocompatibility complex, class II, DR beta 1): Sarcoidosis (ORPHA:797, occasional)

Further genes annotated to more specific terms (86):
- GAS2L2 (growth arrest specific 2 like 2)
- CFTR (CF transmembrane conductance regulator)
- CLCA4 (chloride channel accessory 4)
- DNAAF19 (dynein axonemal assembly factor 19)
- TBX21 (T-box transcription factor 21)
- CFAP298 (cilia and flagella associated protein 298)
- DNAAF3 (dynein axonemal assembly factor 3)
- RPGR (retinitis pigmentosa GTPase regulator)
- CCNO (cyclin O)
- RSPH3 (radial spoke head 3)
- SLC6A14 (solute carrier family 6 member 14)
- ODAD2 (outer dynein arm docking complex subunit 2)
- RSPH1 (radial spoke head component 1)
- DRC2 (dynein regulatory complex subunit 2)
- FOXJ1 (forkhead box J1)
- DNAH9 (dynein axonemal heavy chain 9)
- KCNN4 (potassium calcium-activated channel subfamily N member 4)
- DNAJB13 (DnaJ heat shock protein family (Hsp40) member B13)
- DNAAF4 (dynein axonemal assembly factor 4)
- DRC4 (dynein regulatory complex subunit 4)
- CFAP74 (cilia and flagella associated protein 74)
- ODAD4 (outer dynein arm docking complex subunit 4)
- DNAAF1 (dynein axonemal assembly factor 1)
- BRWD1 (bromodomain and WD repeat domain containing 1)
- DNAH1 (dynein axonemal heavy chain 1)
- NME8 (NME/NM23 family member 8)
- SLC26A9 (solute carrier family 26 member 9)
- DNAAF6 (dynein axonemal assembly factor 6)
- STK36 (serine/threonine kinase 36)
- DAW1 (dynein assembly factor with WD repeats 1)
- DNAH5 (dynein axonemal heavy chain 5)
- TTC12 (tetratricopeptide repeat domain 12)
- EDNRA (endothelin receptor type A)
- DCTN4 (dynactin subunit 4)
- CLXN (calaxin)
- ZMYND10 (zinc finger MYND-type containing 10)
- CEACAM6 (CEA cell adhesion molecule 6)
- DNAI1 (dynein axonemal intermediate chain 1)
- FCGR2A (Fc gamma receptor IIa)
- OFD1 (OFD1 centriole and centriolar satellite protein)
- CFAP221 (cilia and flagella associated protein 221)
- ODAD3 (outer dynein arm docking complex subunit 3)
- CEACAM3 (CEA cell adhesion molecule 3)
- STK11 (serine/threonine kinase 11)
- RSPH9 (radial spoke head component 9)
- SERPINA1 (serpin family A member 1)
- NEK10 (NIMA related kinase 10)
- SPAG1 (sperm associated antigen 1)
- PTGER2 (prostaglandin E receptor 2)
- HMOX1 (heme oxygenase 1)
- DNAAF5 (dynein axonemal assembly factor 5)
- AIRE (autoimmune regulator)
- SPEF2 (sperm flagellar and cilia associated 2)
- ENG (endoglin)
- UNC119 (unc-119 lipid binding chaperone)
- ODAD1 (outer dynein arm docking complex subunit 1)
- DNAH7 (dynein axonemal heavy chain 7)
- STX1A (syntaxin 1A)
- TAP1 (transporter 1, ATP binding cassette subfamily B member)
- GCLC (glutamate-cysteine ligase catalytic subunit)
- GDF2 (growth differentiation factor 2)
- DNAH11 (dynein axonemal heavy chain 11)
- ACVRL1 (activin A receptor like type 1)
- LRRC56 (leucine rich repeat containing 56)
- MCIDAS (multiciliate differentiation and DNA synthesis associated cell cycle protein)
- RSPH4A (radial spoke head component 4A)
- NME5 (NME/NM23 family member 5)
- CCDC40 (coiled-coil domain 40 molecular ruler complex subunit)
- TAP2 (transporter 2, ATP binding cassette subfamily B member)
- ECM1 (extracellular matrix protein 1)
- CFAP300 (cilia and flagella associated protein 300)
- SMAD4 (SMAD family member 4)
- DNAAF2 (dynein axonemal assembly factor 2)
- DRC1 (dynein regulatory complex subunit 1)
- WFDC2 (WAP four-disulfide core domain 2)
- SLC11A1 (solute carrier family 11 member 1)
- GSTM3 (glutathione S-transferase mu 3)
- DNAAF11 (dynein axonemal assembly factor 11)
- TGFB1 (transforming growth factor beta 1)
- CCDC39 (coiled-coil domain 39 molecular ruler complex subunit)
- DNAL1 (dynein axonemal light chain 1)
- HYDIN (HYDIN axonemal central pair apparatus protein)
- MIF (macrophage migration inhibitory factor)
- HFE (homeostatic iron regulator)
- DNAI2 (dynein axonemal intermediate chain 2)
- SLC9A3 (solute carrier family 9 member A3)

Phenotype: Abnormal nasal mucosa morphology
Identifier: HP:0000433
Synonyms: Abnormality of mucosa of nose; Abnormality of mucous membrane of nose; Abnormality of nasal mucous membrane; Abnormality of the nasal mucosa
Parent terms: is a Abnormal nasal morphology
Child terms with annotated genes: Nasal mucosa telangiectasia (4); Nasal polyposis (82)
